Organism: Homo sapiens
Source: Gene Ontology annotations
Aspect: cellular component
Evidence codes: IBA biological aspect of ancestor; IDA direct assay; IEA electronic annotation

Genes annotated directly (2):
- ATF4: part of, IDA (existence overlaps response to endoplasmic reticulum stress) PMID:12871976; IBA; IEA
- ATF1: part of, IDA (existence overlaps response to endoplasmic reticulum stress) PMID:12871976; IEA

GO term: ATF1-ATF4 transcription factor complex
Transcription factor complex consisting of ATF1 and ATF4 subunits that is capable of binding to cAMP response element (CRE) (consensus: 5'-GTGACGT[AC][AG]-3') of the GRP78 (HSPA5) promoter. Involved in the ER stress response pathway.
Identifier: GO:1990590
Parent terms: is a RNA polymerase II transcription regulator complex
